# regulation of thiamine biosynthetic process

Organism: Nakaseomyces glabratus CBS 138
Source: Gene Ontology annotations
Aspect: biological process
Evidence codes: IMP mutant phenotype

Any process that modulates the frequency, rate or extent of the chemical reactions and pathways resulting in the formation of thiamine.

Genes annotated directly (2):
- PDC2 (Pdc2p): acts upstream of or within, IMP PMID:37285346
- THI3 (branched-chain-2-oxoacid decarboxylase THI3): acts upstream of or within, IMP PMID:37285346

Identifier: GO:0070623
Synonyms: regulation of thiamin biosynthetic process; regulation of thiamine anabolism; regulation of thiamine biosynthesis; regulation of thiamine formation; regulation of thiamine synthesis
Parent terms: is a regulation of vitamin metabolic process; is a regulation of sulfur metabolic process; is a regulation of alcohol biosynthetic process
Regulates: regulates thiamine biosynthetic process
